Disease: night blindness
Species: Danio rerio
Database: Alliance of Genome Resources disease annotations
Description: A retinal disease that is characterized by difficulty or the inability to see in relatively low light.
Identifier: DOID:8499
Synonyms: nyctalopia
Parent terms: is a retinal disease; is a Vision Disorders
Child terms with annotated genes: hereditary night blindness (24)
Evidence codes: IEA electronic annotation

Associated genes (9):
- exorh (extra-ocular rhodopsin): implicated via orthology, IEA based on RHO (Hsa)
- gnat1 (G protein subunit alpha transducin 1): implicated via orthology, IEA based on GNAT1 (Hsa)
- grk1a (G protein-coupled receptor kinase 1 a): implicated via orthology, IEA based on GRK1 (Hsa)
- nyx (nyctalopin): implicated via orthology, IEA based on NYX (Hsa)
- rdh5 (retinol dehydrogenase 5 (11-cis/9-cis)): implicated via orthology, IEA based on RDH5 (Hsa)
- rho (rhodopsin): implicated via orthology, IEA based on RHO (Hsa)
- rhol (rhodopsin, like): implicated via orthology, IEA based on RHO (Hsa)
- rlbp1a (retinaldehyde binding protein 1a): implicated via orthology, IEA based on RLBP1 (Hsa)
- rlbp1b (retinaldehyde binding protein 1b): implicated via orthology, IEA based on RLBP1 (Hsa)

Further genes annotated to more specific terms (18):
- cabp4 (calcium binding protein 4)
- cacna1fa (calcium voltage-gated channel subunit alpha1 Fa)
- cacna1fb (calcium voltage-gated channel subunit alpha1 Fb)
- gnb3a (G protein subunit beta 3a)
- gnb3b (G protein subunit beta 3b)
- gpr179 (G protein-coupled receptor 179)
- grm6a (glutamate metabotropic receptor 6a)
- grm6b (glutamate metabotropic receptor 6b)
- gucy2d (guanylate cyclase 2D, retinal)
- gucy2f (guanylate cyclase 2F, retinal)
- lrit3a (info leucine-rich repeat, immunoglobulin-like and transmembrane domains 3a)
- lrit3b (leucine-rich repeat, immunoglobulin-like and transmembrane domains 3b)
- pde6b (phosphodiesterase 6B, cGMP-specific, rod, beta)
- saga (S-antigen; retina and pineal gland (arrestin) a)
- sagb (S-antigen; retina and pineal gland (arrestin) b)
- slc24a1 (solute carrier family 24 member 1)
- trpm1a (transient receptor potential cation channel, subfamily M, member 1a)
- trpm1b (transient receptor potential cation channel, subfamily M, member 1b)
